Organism: Homo sapiens
Source: Harmonizome dataset DISEASES Text-mining Gene-Disease Association Evidence Scores
Set type: disease
Association: gene-disease associations from automated text-mining of biomedical literature
Measurement: association by text-mining

Genes (10):
SYP MC1R KRT7 BRCA2 ENO2 BRCA1 WT1 TP53 CD34 IL10

Gene list: ovarian carcinosarcoma
